Gene set: positive regulation of interleukin-1 beta secretion
Species: Homo sapiens
Database: Harmonizome dataset GO Biological Process Annotations
Description: Any process that activates or increases the frequency, rate or extent of the regulated release of interleukin-1 beta from a cell. (Gene Ontology, GO_0050718)
Link: http://amigo.geneontology.org/amigo/term/GO:0050718
Set type: biological process
Association: gene-biological process associations from curated gene annotations
Measurement: association by literature curation

Genes (19):
AIM2, CARD8, CASP1, CASP5, CCL19, CCL3, IFNAR1, IFNG, NLRP1, NLRP12, NLRP2, NLRP3, NOD2, P2RX7, PANX1, PYCARD, PYDC1, TRIM16, WNT5A
